# WAY-309609

Organism: Homo sapiens
Source: Probes & Drugs

Targets (9):
- CYP1A2 (cytochrome P450 family 1 subfamily A member 2): biochemical pActivity 5.65
- CYP2C19 (cytochrome P450 family 2 subfamily C member 19): biochemical pActivity 6.05
- CYP2C9 (cytochrome P450 family 2 subfamily C member 9): biochemical pActivity 4.9
- CYP2D6 (cytochrome P450 family 2 subfamily D member 6 (gene/pseudogene)): biochemical pActivity 4.9
- CYP3A4 (cytochrome P450 family 3 subfamily A member 4): biochemical pActivity 5.5
- NPC1 (NPC intracellular cholesterol transporter 1): biochemical pActivity 5.4
- RAB9A (RAB9A, member RAS oncogene family): biochemical pActivity 5.4
- RORC (RAR related orphan receptor C): biochemical pActivity 4.65
- SMN1 (survival of motor neuron 1, telomeric): biochemical pActivity 4.95
